Organism: Xenopus laevis
Source: Alliance of Genome Resources disease annotations
Evidence codes: IEA electronic annotation

Associated genes (4):
- ripply2.2.L (ripply2 homolog, gene 2 L homeolog): implicated via orthology, IEA based on RIPPLY2 (Hsa)
- ripply2.2.S (ripply2 homolog, gene 2 S homeolog): implicated via orthology, IEA based on RIPPLY2 (Hsa)
- ripply2.L (ripply transcriptional repressor 2 L homeolog): implicated via orthology, IEA based on RIPPLY2 (Hsa)
- ripply2.S (ripply transcriptional repressor 2 S homeolog): implicated via orthology, IEA based on RIPPLY2 (Hsa)

Disease: spondylocostal dysostosis 6
A spondylocostal dysostosis that has material basis in homozygous or compound heterozygous mutation in the RIPPLY2 gene on chromosome 6q14.2.
Identifier: DOID:0112360
Synonyms: RIPPLY2-related condition; SCDO6; spondylocostal dysostosis 6, autosomal recessive
Parent terms: is a Spondylocostal Dysostosis, Autosomal Recessive
